Organism: Homo sapiens
Source: miEAA, NPInter precursor

microRNAs (2):
hsa-mir-181c, hsa-mir-181d

microRNA set: RP11-132A1.3
